Phenotype: spore wall formation: delayed
Species: Saccharomyces cerevisiae S288C
Database: Saccharomyces Genome Database phenotype annotations
Description: The biogenesis of specialized cell walls around developing ascospores.

Genes whose perturbation gives this phenotype (1):
- SPS100 (Sps100p): null, classical genetics, delayed spore wall maturation PMID:3280971
